# nuchal edema

Organism: Mus musculus
Source: Mouse Genome Informatics, Mammalian Phenotype annotations of single-gene genotypes

abnormal accumulation of subcutaneous fluid in the nuchal region i.e. at the back of the neck

Genes whose perturbation gives this phenotype (9):
- Adam17 (a disintegrin and metallopeptidase domain 17): Adam17<tm1Imx>/Adam17<tm1Imx> PMID:20976179
- Casz1 (castor zinc finger 1): Casz1<Gt(CJ0565)Wtsi>/Casz1<Gt(CJ0565)Wtsi> PMID:25190801
- Cdk13 (cyclin dependent kinase 13): Cdk13<tm1a(EUCOMM)Hmgu>/Cdk13<tm1a(EUCOMM)Hmgu> PMID:31440507
- cerbo: cerbo/cerbo PMID:21559415
- Mymx (myomixer, myoblast fusion factor): Mymx<em1Shcs>/Mymx<em1Shcs> PMID:28569755
- nevo: nevo/nevo PMID:21559415
- Nprl3 (nitrogen permease regulator-like 3): Nprl3<tm1.1Drhi>/Nprl3<tm1.1Drhi> PMID:22538705
- Svep1 (sushi, von Willebrand factor type A, EGF and pentraxin domain containing 1): Svep1<tm1a(EUCOMM)Hmgu>/Svep1<tm1a(EUCOMM)Hmgu> PMID:28179432
- zoef: zoef/zoef PMID:21559415

Identifier: MP:0012269
Synonyms: nuchal oedema; posterior cervical edema; posterior cervical oedema
Parent terms: is a skin edema; is a abnormal nuchal region morphology
